Set: mmaa
Organism: Homo sapiens
Source: Harmonizome dataset GeneRIF Biological Term Annotations
Set type: biological term
Association: gene-biological term associations from literature-supported statements describing functions of genes
Measurement: association by literature curation
methylmalonic aciduria (cobalamin deficiency) cblA type. The protein encoded by this gene is involved in the translocation of cobalamin into the mitochondrion, where it is used in the final steps of adenosylcobalamin synthesis. Adenosylcobalamin is a coenzyme required for the activity of methylmalonyl-CoA mutase. Defects in this gene are a cause of methylmalonic aciduria. [provided by RefSeq, Jul 2008] (NCBI Entrez Gene Database, 166785)

Genes (2):
- MMAA (metabolism of cobalamin associated A)
- MMUT (methylmalonyl-CoA mutase)
